Organism: Homo sapiens
Source: miEAA, GO Annotations mature

microRNAs (1):
hsa-miR-21-5p

microRNA set: regulation of cell shape (GO:0008360)
